Gene set: ATP metabolic process (GO:0046034)
Species: Caenorhabditis elegans
Database: WormEnrichr library Coexpression Predicted GO Biological Process 2018
Set type: genes predicted for the term from their co-expression with genes already linked to it

Genes (200):
aap-1, acl-11, acl-6, algn-2, aos-1, apc-1, arch-1, arl-5, ate-1, atl-1, atx-3, blos-2, C01A2.4, C11D2.7, C17G10.1, C32E8.9, C47E12.2, C49H3.4, catp-8, ccnk-1, cdk-7, cep-1, cfap-20, cku-70, clpp-1,
cni-1, coa-6, cogc-3, coh-3, coq-2, coq-3, coq-4, cps-6, crls-1, crn-2, cua-1, dcr-1, ddb-1, der-2, djr-1.1, dnj-15, dnj-21, drh-3, dsbn-1, ego-1, eif-3.K, elac-2, elpc-4, emg-1, eng-1,
eri-1, erl-1, evl-20, exo-1, exos-7, exos-9, F10B5.2, F25G6.8, F44E2.6, F45G2.8, F45G2.9, F52C12.2, F52C6.3, F53A3.7, F54B8.4, F56D2.5, fdps-1, fndc-1, fzo-1, gcs-1, gfl-1, ggtb-1, gly-14, gop-1, got-2.1,
gro-1, gtf-2H2C, gtf-2H3, him-3, hpr-17, htip-2, htp-3, idi-1, immp-2, josd-1, K05C4.5, K10C3.5, lars-1, lin-52, lpd-8, lsm-8, M106.7, mals-1, mdt-10, mdt-20, mdt-31, mdt-8, mel-26, mes-3, met-2,
mett-10, mif-3, mlst-8, mre-11, mrpl-10, mrpl-13, mrpl-23, mrpl-41, mrps-11, mrps-12, mrps-18A, mrps-2, mrps-21, msh-5, mtcu-1, mtk-1, mtm-1, mtp-18, mtrf-1L, mut-14, mut-7, mutd-1, mxl-1, ndab-2, ndx-4,
nepr-1, nol-9, nrde-1, nrde-2, nse-4, nstp-1, nuaf-3, nxt-1, ocrl-1, parn-1, pgs-1, phip-1, pigo-1, polq-1, popl-5, prmt-5, prp-18, psmd-9, psme-3, puf-12, R05D3.12, rab-21, ran-5, rcq-5, rde-1,
rei-1, rfk-1, riok-3, rnf-5, rod-1, rpb-9, rpc-25, rrf-3, rtel-1, sds-22, sec-10, sir-2.4, smg-3, smg-7, snap-29, sorf-2, spcs-3, spe-5, srh-213, swah-1, T09F3.5, T20B12.7, taf-13, tin-10, tmem-208,
toe-1, tomm-7, tpk-1, trpp-4, trpp-5, trpp-6, trx-4, tsen-34, tsen-54, ubc-16, ubh-2, vars-1, vps-16, vps-22, vps-26, vps-29, vps-51, Y116A8C.30, Y39B6A.34, Y53G8AR.5, Y54E10A.11, Y67H2A.7, Y74C10AL.2, znfx-1, ztf-8
